Organism: Homo sapiens
Source: miEAA, miRBase Cluster precursor

microRNAs (2):
hsa-mir-34c, hsa-mir-34b

microRNA set: chr11 111512938 111513515
